Organism: Homo sapiens
Source: ChEA3 tissue library, breast
Content: genes co-expressed with the factor in samples of this tissue

Co-expressed genes (300):
PI4KB, SETDB1, CERS2, TBX2, BCAS3, DBNDD1, ZNF512B, SEMA4C, MAZ, SPATA2L, SMARCD2, CNNM3, FOXA1, HEATR6, DNPEP, ADRA2C, ZNF646, RXRA, ZBTB42, CXXC5, PRRT3, CACNG4, EEF1A2, N4BP3, PRMT6,
KRT18, AKT1, PACS2, BRF1, MYH14, USP32, TRIM37, PSMD6, ZNF629, PPP1R37, ANXA9, ZNF768, CGN, APH1A, FBP1, KRT8, GRHL2, ESRP2, HIPK1, RMND5B, ZNF48, APPBP2, PFKL, DRC4, CNNM4,
LLGL2, ZNF786, ABCA2, PPM1D, NPEPL1, MYO5C, TBC1D30, THEM6, ANGEL1, IQCE, SULF2, RNF31, STARD10, BOLA1, CHMP1A, NCOA3, ZNRF1, ULK1, RPS6KB1, RNF223, CYB561, NELFCD, PPP1R26, PPP1R13B, TJP3,
EMP2, PIAS3, DYNLL2, PIEZO1, IDH2, PCNX3, ZSWIM5, PRPF6, FAM120AOS, TSEN54, TDRKH, PTPA, ENSA, PATZ1, NUP210, SULT2B1, CBFA2T3, CDC50B, ZC3H4, TSPAN15, DCAF7, TUBD1, EEIG1, FBXL19, UNC45A,
RNF40, CUX1, HCN2, CCDC85C, ATP9A, RBBP8NL, AP1M2, RAI1, KLHL36, ZNF217, LARGE1, CENPB, ZNF213, TARS2, RAB15, TLK2, PAK4, SPDEF, PWWP2B, BAMBI, NRCAM, TUBA5P, NHSL3, ZNF467, SLC9A2,
PCDHA11, PCDHA7, MTMR4, PPP4C, OSR2, DCAF11, EDC4, TBC1D9B, KRT80, DTNA, ABHD11, PLEKHA6, MREG, PRRC2B, CDH1, PACS1, CACNA1H, TBC1D10B, DSCAM, ZNF592, GNB2, MKS1, KIF22, NUMA1, CHD4,
ZER1, CHD6, IPO4, FAM174B, KDM5B, SPATA2, CCDC170, CYB561D1, ILDR1, TFAP2C, NAA60, FNDC10, ATP2C2, GTF3C1, SLC7A2, LSM14B, CACFD1, SLC37A1, TARBP2, DYNC2I2, SYNE4, CDC42BPG, GATA3, MCRS1, CAMSAP3,
MSX2, SYTL2, GFRA1, CLDN9, DCLRE1B, INTS2, GMEB2, EIF3C, GPD1L, RAB40C, PCDHA6, ARFGAP2, ABAT, SHROOM2, NECTIN2, KRT19, HDHD3, FBXL22, G6PD, CSDE1, CDC42BPB, UBN1, DDX23, GSE1, ERBB3,
AMDHD2, ARSD, DPP3, CEP15, TDH, SAPCD2, RAB11FIP3, FTSJ3, ARHGEF16, ABCA3, BRIP1, PYGO2, RAB17, WDR24, GNAS, NOC2LP1, ATXN7L3B, PSMD4, MTA1, SPTSSB, GPR27, MRPL9, PPM1H, MED13, AMIGO1,
SF3B3, CUL7, TCF25, SYTL5, SH3GLB2, TAOK2, GREB1, NBPF11, EHMT1, NOMO3, UNK, RAB11FIP4, TM7SF2, KLHL12, ZNF282, EHMT2, GALK1, RBM4, GOLT1A, LDOC1, FLYWCH2, IQANK1, BMP7, ZNF316, DHX38,
FAM234A, UPK2, TNRC18, LRRC37A16P, ARF3, IRF2BP1, ZNF710, PLCG1, NRAS, RARG, VPS72, SMG8, CELSR2, POMT1, RP11-43F13.1, TRAPPC6A, RUSC1, CDYL2, BCAS2, P2RY2, DHX40, INTS1, REPIN1, INPPL1, MAP3K11,
CCDC88C, BPTF, NRBP1, MISP, MBTPS1, NINJ1, RHBDF1, RPRD2, CLDN3, ISOC1, EPN3, AP1B1, OBSL1, EPB41L5, SMIM14, ZNF572, NUDT16L1, THOC7, SLC25A10, MAML1, MPND, RTN4RL1, PPP1R3D, HTT, SPRYD3

Transcription factor: ZNF687 (zinc finger protein 687)
